Organism: Rattus norvegicus
Source: miEAA, miRWalk GO mature

microRNAs (1):
rno-miR-1-3p

microRNA set: GO0060402 calcium ion transport into cytosol
